PMC10508518__F5
Homo sapiens, Harmonizome dataset PFOCR Pathway Figure Associations 2024

KEGG simulated signaling pathway analysis (Pathway Figure Optical Character Recognition, )

Study: PMC10508518
Link: https://pfocr.wikipathways.org/figures/PMC10508518__F5.html
Set type: pathway
Association: protein-pathway associations extracted from figures in published literature
Measurement: association by literature curation

Genes (10):
- APC (APC regulator of Wnt signaling pathway)
- BID (BH3 interacting domain death agonist)
- CASP9 (caspase 9)
- CBL (Cbl proto-oncogene)
- LAT (linker for activation of T cells)
- MAK (male germ cell associated kinase)
- MAL (mal, T cell differentiation protein (MAL blood group))
- OMD (osteomodulin)
- POLK (DNA polymerase kappa)
- XK (X-linked Kx blood group antigen, Kell and VPS13A binding protein)
